CD81-AS1
Homo sapiens, Enrichr library lncHUB lncRNA Co-Expression

Set type: genes whose expression correlates most with the named gene across public RNA-seq samples
Resource: https://amp.pharm.mssm.edu/lnchub/

Genes (100):
ADISSP, ADRA2C, AGBL5, AGPAT1, AP5S1, ARHGAP39, ARL2-SNX15, ATG2A, ATP6V0C, BCAM, C11orf68, C8orf82, CCDC71, CD81, CHCHD3, CTU1, CTXN1, DIPK1B, DMWD, DNAJC30, DOK5, DOK7, EIF3F, ERF, F8A2,
FOLR1, GARIN5A, GPAA1, GPR39, GRINA, HIGD2A, HOXD3, HOXD4, HSF1, IFITM2, IFITM3, INTS5, IRF2BPL, KCNK15, KLHL14, LRFN3, LYPD1, MAF1, MAP1S, MNT, MOSPD3, NICOL1, NPR1, OST4, OTUB1,
PARS2, PCIF1, PRR7, PTDSS2, PTPN23, PUF60, RAB11B, RBM38, RELA, RFX1, RNF5, RPL18A, RPS10, RPS10-NUDT3, SCARF2, SLC27A1, SOX12, SPON1, TAF10, TECPR2, TEX22, THAP8, TIGD5, TMEM121, TMEM179B,
TMEM201, TMEM238, TPGS1, TRAPPC9, UBALD1, UBL7, UBTD1, VDAC2, WT1, ZBTB45, ZC3H3, ZFP92, ZFPL1, ZNF358, ZNF362, ZNF414, ZNF503, ZNF574, ZNF579, ZNF580, ZNF628, ZNF771, ZNF777, ZNF837, ZNF865
